Relations of Homo sapiens ZCCHC9 in curated interaction databases, through Pathway Commons

ZCCHC9 interacts with ABT1 (BioGRID) [PMID 33961781]; AHNAK (BioGRID) [PMID 33961781]; AHNAK2 (BioGRID) [PMID 33961781]; ARHGEF19 (IntAct/BioGRID) [PMID 32203420]; BDH2 (BioGRID) [PMID 33961781]; BHLHA15 (IntAct/BioGRID) [PMID 28514442]; CMC2 (BioGRID) [PMID 33961781]; CUL3 (BioGRID) [PMID 35563538]; DAXX (BioGRID) [PMID 33961781]; E4F1 (IntAct/BioGRID) [PMID 28514442]; EMG1 (BioGRID) [PMID 34133714]; ESR1 (IntAct/BioGRID) [PMID 31527615]; ESR2 (BioGRID) [PMID 29509190]; FAM120A (BioGRID) [PMID 33961781]; FAM98A (BioGRID) [PMID 34133714]; FBXO31 (IntAct/BioGRID) [PMID 26496610]; FGFBP1 (BioGRID) [PMID 33961781]; FLOT2 (BioGRID) [PMID 33961781]; GPATCH4 (IntAct/BioGRID) [PMID 28514442]; H1-1 (BioGRID) [PMID 33961781]; H1-4 (IntAct/BioGRID) [PMID 28514442]; H1-6 (IntAct/BioGRID) [PMID 28514442]; H1-7 (BioGRID) [PMID 33961781]; H2AX (IntAct/BioGRID) [PMID 28514442]; H3C1 (BioGRID) [PMID 36089195].
ZCCHC9 interacts with H3C10 (BioGRID) [PMID 36089195]; H3C11 (BioGRID) [PMID 36089195]; H3C12 (BioGRID) [PMID 36089195]; H3C2 (BioGRID) [PMID 36089195]; H3C3 (BioGRID) [PMID 36089195]; H3C4 (BioGRID) [PMID 36089195]; H3C6 (BioGRID) [PMID 36089195]; H3C7 (BioGRID) [PMID 36089195]; H3C8 (BioGRID) [PMID 36089195]; HNF4A (BIND) [PMID 14988562]; KRR1 (BioGRID) [PMID 33961781]; LIN28A (IntAct) [PMID 34816099]; MAGEB2 (BioGRID) [PMID 33961781]; MAK16 (IntAct/BioGRID) [PMID 28514442, 33961781]; MMAB (BioGRID) [PMID 33961781]; MYC (BioGRID) [PMID 35013218]; MYCN (BioGRID) [PMID 35013218]; NIFK (IntAct/BioGRID) [PMID 26186194, 28514442, 33961781]; NOP53 (IntAct/BioGRID) [PMID 28514442]; ONECUT1 (BIND) [PMID 14988562]; OR1M1 (BioGRID) [PMID 33961781]; PABPC5 (BioGRID) [PMID 33961781]; PPP1CA (IntAct/BioGRID) [PMID 19389623]; PYCR3 (BioGRID) [PMID 33961781]; RASSF8 (BioGRID) [PMID 33961781].
ZCCHC9 interacts with RBM19 (BioGRID) [PMID 33961781]; RBM38 (BioGRID) [PMID 33961781]; RC3H1 (BioGRID) [PMID 30209976]; RC3H2 (BioGRID) [PMID 30209976]; REXO4 (BioGRID) [PMID 33961781]; RPL17 (BioGRID) [PMID 33961781]; RPL26 (BioGRID) [PMID 33961781]; RPS16 (BioGRID) [PMID 33961781]; RPS24 (BioGRID) [PMID 33961781]; RPS3A (BioGRID) [PMID 33961781]; RPS6 (BioGRID) [PMID 33961781]; S100A10 (BioGRID) [PMID 33961781]; SH3BP1 (IntAct/BioGRID) [PMID 32203420]; SLX9 (BioGRID) [PMID 34780483]; SOX2 (BioGRID) [PMID 34732716]; SRSF3 (BioGRID) [PMID 33961781]; STOM (BioGRID) [PMID 33961781]; SURF2 (IntAct/BioGRID) [PMID 26186194, 28514442, 33961781]; SURF6 (BioGRID) [PMID 33961781]; TPK1 (BioGRID) [PMID 33961781]; UBTFL1 (BioGRID) [PMID 32296183]; UTP23 (BioGRID) [PMID 33961781]; YBX1 (BioGRID) [PMID 33961781]; YBX2 (BioGRID) [PMID 33961781]; YES1 (BioGRID) [PMID 33961781].
ZCCHC9 interacts with ZBTB47 (BioGRID) [PMID 33961781]; ZC3H3 (IntAct/BioGRID) [PMID 26186194, 28514442, 33961781]; ZNF2 (IntAct/BioGRID) [PMID 28514442]; ZNF689 (BioGRID) [PMID 33961781]; ZRANB1 (BioGRID) [PMID 35944360].